Organism: Mus musculus
Source: miEAA, miRPathDB GO Biological process mature

microRNAs (5):
- mmu-miR-151-3p
- mmu-miR-463-3p
- mmu-miR-206-3p
- mmu-miR-3074-1-3p
- mmu-miR-378b

microRNA set: regulation of hormone secretion
